# COG8

Organism: Homo sapiens
Source: Enrichr library BioPlex 2017
Set type: proteins that physically interact with the named protein or belong to its complex
Resource: http://bioplex.hms.harvard.edu/

Genes (10):
- BSG (basigin (Ok blood group))
- CD274 (CD274 molecule)
- COG3 (component of oligomeric golgi complex 3)
- COG5 (component of oligomeric golgi complex 5)
- COG6 (component of oligomeric golgi complex 6)
- COMMD8 (COMM domain containing 8)
- OPRM1 (opioid receptor mu 1)
- RP2 (RP2 activator of ARL3 GTPase)
- SIGLECL1 (SIGLEC family like 1)
- VSIG2 (V-set and immunoglobulin domain containing 2)
